Organism: Xenopus laevis
Source: Alliance of Genome Resources disease annotations
Evidence codes: IEA electronic annotation

Associated genes (2):
- rpl27.L (ribosomal protein L27 L homeolog): implicated via orthology, IEA based on RPL27 (Hsa)
- rpl27.S (ribosomal protein L27 S homeolog): implicated via orthology, IEA based on RPL27 (Hsa)

Disease: Diamond-Blackfan anemia 16
A Diamond-Blackfan anemia that has material basis in heterozygous mutation in the RPL27 gene on chromosome 17q21.31.
Identifier: DOID:0111893
Synonyms: DBA16; RPL27-RELATED CONDITION; RPL27-related Diamond-Blackfan anemia
Parent terms: is a autosomal dominant disease; is a Diamond-Blackfan anemia
